Organism: Candida albicans SC5314
Source: Gene Ontology annotations
Aspect: molecular function
Evidence codes: IBA biological aspect of ancestor

Genes annotated directly (2):
- RAD54 (DNA-dependent ATPase): enables, IBA
- RDH54 (DNA-dependent ATPase): enables, IBA

GO term: DNA translocase activity
Generation of movement along a single- or double-stranded DNA molecule, driven by ATP hydrolysis.
Identifier: GO:0015616
Parent terms: is a ATP-dependent activity, acting on DNA
